# decreased histone H3-K9 acetylation at subtelomeric heterochromatin during vegetative growth

Organism: Schizosaccharomyces pombe
Source: PomBase single-locus phenotype annotations

A cellular process phenotype observed in the vegetative growth phase of the life cycle in which acetylation of lysine at position 9 of histone H3 in subtelomeric regions occurs to a lower extent than normal.

Genes whose perturbation gives this phenotype (1):
- cay1 (cactin): cay1+ (wild_type, Overexpression, Co-immunoprecipitation experiment) PMID:25398909

Identifier: FYPO:0004576
Synonyms: decreased histone H3-K9 acetylation at subtelomere during vegetative growth; decreased histone H3-K9 acetylation at subtelomeric region during vegetative growth; decreased histone H3K9 acetylation at subtelomeric heterochromatin during vegetative growth; decreased subtelomeric histone H3K9 acetylation during vegetative growth; reduced histone H3-K9 acetylation at subtelomeric heterochromatin during vegetative growth
Parent terms: is a decreased histone H3-K9 acetylation during vegetative growth
